Disease: non-syndromic X-linked intellectual disability ARX-related
Species: Rattus norvegicus
Database: Rat Genome Database disease ontology annotations
Description: A non-syndromic X-linked intellectual disability characterized by moderate to profound intellectual disability with variable additional features that has material basis in hemizygous mutation in ARX on chromosome Xp21.3.
Identifier: DOID:0112021
Synonyms: ARX-related intellectual disability; INTELLECTUAL DISABILITY, X-LINKED, WITH OR WITHOUT SEIZURES, ARX-RELATED; MRX29; MRX32; MRX33; MRX38
Parent terms: is a non-syndromic X-linked intellectual disability; is a X-linked recessive disease
Evidence codes: ISO sequence orthology

Genes annotated directly (1):
- Arx (aristaless related homeobox): ISO from CTD; ISO from OMIM; ISO from ClinVar PMID:11971879
